microRNA set: regulation of multicellular organism growth (GO:0040014)
Species: Mus musculus
Database: miEAA, GO Annotations indirect mature

microRNAs (92):
- mmu-let-7b-5p
- mmu-let-7d-5p
- mmu-miR-105
- mmu-miR-106a-5p
- mmu-miR-106b-5p
- mmu-miR-1198-5p
- mmu-miR-122-5p
- mmu-miR-124-3p
- mmu-miR-125a-5p
- mmu-miR-125b-5p
- mmu-miR-1264-3p
- mmu-miR-129-1-3p
- mmu-miR-129-2-3p
- mmu-miR-129-5p
- mmu-miR-135a-2-3p
- mmu-miR-135a-5p
- mmu-miR-135b-5p
- mmu-miR-136-5p
- mmu-miR-139-5p
- mmu-miR-149-5p
- mmu-miR-150-5p
- mmu-miR-15a-5p
- mmu-miR-16-5p
- mmu-miR-17-5p
- mmu-miR-181a-5p
- mmu-miR-1960
- mmu-miR-1b-5p
- mmu-miR-200b-3p
- mmu-miR-20a-5p
- mmu-miR-223-3p
- mmu-miR-26a-5p
- mmu-miR-290a-5p
- mmu-miR-291a-3p
- mmu-miR-292a-5p
- mmu-miR-294-3p
- mmu-miR-295-3p
- mmu-miR-297a-5p
- mmu-miR-297b-3p
- mmu-miR-298-5p
- mmu-miR-301b-3p
- mmu-miR-302a-3p
- mmu-miR-302b-3p
- mmu-miR-302c-3p
- mmu-miR-302d-3p
- mmu-miR-3064-5p
- mmu-miR-3085-3p
- mmu-miR-3087-3p
- mmu-miR-3110-5p
- mmu-miR-324-3p
- mmu-miR-329-3p
- mmu-miR-335-3p
- mmu-miR-340-5p
- mmu-miR-3470a
- mmu-miR-3473c
- mmu-miR-3473d
- mmu-miR-34b-5p
- mmu-miR-362-3p
- mmu-miR-375-3p
- mmu-miR-376b-3p
- mmu-miR-384-3p
- mmu-miR-466a-3p
- mmu-miR-466b-3p
- mmu-miR-466c-3p
- mmu-miR-466d-3p
- mmu-miR-466d-5p
- mmu-miR-466e-3p
- mmu-miR-466f-3p
- mmu-miR-466h-5p
- mmu-miR-466i-3p
- mmu-miR-466i-5p
- mmu-miR-466j
- mmu-miR-466k
- mmu-miR-466l-5p
- mmu-miR-466m-5p
- mmu-miR-466n-5p
- mmu-miR-466p-3p
- mmu-miR-467f
- mmu-miR-467g
- mmu-miR-491-5p
- mmu-miR-494-3p
- mmu-miR-5125
- mmu-miR-5127
- mmu-miR-541-5p
- mmu-miR-543-3p
- mmu-miR-582-5p
- mmu-miR-669m-5p
- mmu-miR-674-5p
- mmu-miR-742-3p
- mmu-miR-7b-5p
- mmu-miR-878-5p
- mmu-miR-9-5p
- mmu-miR-93-5p
